Phenotype: abnormal heart right ventricle outflow tract morphology
Species: Mus musculus
Database: Mouse Genome Informatics, Mammalian Phenotype annotations of single-gene genotypes
Description: any structural anomaly of the anteriosuperior, smooth-walled portion of the cavity of the right ventricle, beginning at the supraventricular crest and terminating in the pulmonary trunk
Identifier: MP:0010428
Synonyms: abnormal arterial cone morphology; abnormal conus arteriosus morphology; abnormal infundibulum of right ventricle; abnormal infundibulum of the heart; abnormal pulmonary cone morphology; abnormal pulmonary conus
Parent terms: is a abnormal heart right ventricle morphology; is a abnormal heart ventricle outflow tract morphology
Child terms with annotated genes: abnormal pulmonary valve morphology (57); heart right ventricle outflow tract stenosis (25)

Genes whose perturbation gives this phenotype (7):
- Cxcr4 (C-X-C motif chemokine receptor 4): Cxcr4<tm1Tng>/Cxcr4<tm1Tng> PMID:20829512
- Dock1 (dedicator of cytokinesis 1): Dock1<tm1Jfco>/Dock1<tm1Jfco> PMID:20829512; Dock1<tm1.1Ysfk>/Dock1<tm1.1Ysfk> PMID:20829512
- Ets1 (Ets proto-oncogene 1, transcription factor): Ets1<tm2Jml>/Ets1<tm2Jml> PMID:35899771
- Gja1 (gap junction protein, alpha 1): Gja1<tm1Kdr>/Gja1<tm1Kdr> PMID:7892609; Gja1<tm6.1(Gjb3)Kwi>/Gja1<tm6.1(Gjb3)Kwi> PMID:16449318; Gja1<tm1.1Gfi>/Gja1<tm1.1Gfi> PMID:16624854
- Mospd3 (motile sperm domain containing 3): Mospd3<Gt(PT1-ATG)124Wrst>/Mospd3<Gt(PT1-ATG)124Wrst> PMID:15533722
- Pdlim3 (PDZ and LIM domain 3): Pdlim3<tm1Krc>/Pdlim3<tm1Krc> PMID:11329061
- Phc1 (polyhomeotic 1): Phc1<tm1Os>/Phc1<tm1Os> PMID:9367423

Further genes annotated to more specific terms (59):
- Ackr3 (atypical chemokine receptor 3)
- Actn2 (actinin alpha 2)
- Adam17 (a disintegrin and metallopeptidase domain 17)
- Adam19 (ADAM metallopeptidase domain 19)
- b2b1117Clo
- b2b1297Clo
- b2b1580Clo
- b2b191Clo
- b2b1929Clo
- b2b1941Clo
- b2b2187Clo
- b2b246Clo
- b2b3121Clo
- b2b999Clo
- B9d2 (B9 protein domain 2)
- Brd2 (bromodomain containing 2)
- Capza2 (capping actin protein of muscle Z-line subunit alpha 2)
- Cc2d2a (coiled-coil and C2 domain containing 2A)
- Cirsr (corepressor of RBPJ and splicing regulator)
- Cplane1 (ciliogenesis and planar polarity effector 1)
- Cxcl16 (C-X-C motif chemokine ligand 16)
- D930028M14Rik (RIKEN cDNA D930028M14 gene)
- Dnah11 (dynein, axonemal, heavy chain 11)
- Efnb2 (ephrin B2)
- Egr2 (early growth response 2)
- Fgfrl1 (fibroblast growth factor receptor-like 1)
- Foxc1 (forkhead box C1)
- Fuz (fuzzy planar cell polarity protein)
- Galnt1 (polypeptide N-acetylgalactosaminyltransferase 1)
- Gata4 (GATA binding protein 4)
- H13 (histocompatibility 13)
- Hbegf (heparin-binding EGF-like growth factor)
- Hectd1 (HECT domain E3 ubiquitin protein ligase 1)
- Hey2 (hairy/enhancer-of-split related with YRPW motif 2)
- Hhex (hematopoietically expressed homeobox)
- Hoxa3 (homeobox A3)
- Hspg2 (perlecan (heparan sulfate proteoglycan 2))
- Kif15 (kinesin family member 15)
- Ltap1 (lipid transport auxiliary protein 1)
- Matr3 (matrin 3)
- Megf8 (multiple EGF-like-domains 8)
- Myh10 (myosin, heavy polypeptide 10, non-muscle)
- Nfatc1 (nuclear factor of activated T cells, cytoplasmic, calcineurin dependent 1)
- Ntf3 (neurotrophin 3)
- Ntrk3 (neurotrophic tyrosine kinase, receptor, type 3)
- Plce1 (phospholipase C, epsilon 1)
- Prrc2b (proline-rich coiled-coil 2B)
- Sh3pxd2a (SH3 and PX domains 2A)
- Smad6 (SMAD family member 6)
- Ssr2 (signal sequence receptor, beta)
- Tcf7l2 (transcription factor 7 like 2, T cell specific, HMG box)
- Tfap2a (transcription factor AP-2, alpha)
- Tgfb2 (transforming growth factor, beta 2)
- Trappc9 (trafficking protein particle complex 9)
- Trip11 (thyroid hormone receptor interactor 11)
- Vgll4 (vestigial like family member 4)
- Wdpcp (WD repeat containing planar cell polarity effector)
- Wrn (Werner syndrome RecQ like helicase)
- Zfpm2 (zinc finger protein, multitype 2)
